GO term: diacylglycerol catabolic process
Species: Dictyostelium discoideum
Database: Gene Ontology annotations
Description: The chemical reactions and pathways resulting in the breakdown of diacylglycerol, a glyceride in which any two of the R groups (positions not specified) are acyl groups while the remaining R group can be either H or an alkyl group.
Identifier: GO:0046340
Synonyms: diacylglycerol breakdown; diacylglycerol catabolism; diacylglycerol degradation; diglyceride catabolism
Parent terms: is a diacylglycerol metabolic process; is a acylglycerol catabolic process
Aspect: biological process
Evidence codes: IBA biological aspect of ancestor

Genes annotated directly (3):
- DDB_G0291354 (hypothetical protein): involved in, IBA
- DDB_G0289839 (hypothetical protein): involved in, IBA
- DDB_G0278621 (hypothetical protein): involved in, IBA
